prp19 complex
Homo sapiens, Harmonizome dataset COMPARTMENTS Curated Protein Localization Evidence Scores

A protein complex consisting of Prp19 and associated proteins that is involved in the transition from the precatalytic spliceosome to the activated form that catalyzes step 1 of splicing, and which remains associated with the spliceosome through the second catalytic step. It is widely conserved, found in both yeast and mammals, though the exact composition varies. In S. cerevisiae, it contains Prp19p, Ntc20p, Snt309p, Isy1p, Syf2p, Cwc2p, Prp46p, Clf1p, Cef1p, and Syf1p. (Gene Ontology, GO_0000974)

Set type: cellular component
Association: protein-cellular component associations by integrating evidence from manual literature curation
Measurement: association by literature curation

Genes (4):
CDC5L PRPF19 CTNNBL1 HSPA8
